calcium-dependent protein kinase activity (GO:0010857)
Danio rerio, FishEnrichr library GO Molecular Function 2018

Set type: genes annotated to a Gene Ontology molecular function

Genes (10):
camk1da, camk4, mapkapk2a, mapkapk2b, mapkapk3, mapkapk5, mknk1, mknk2a, mknk2b, si:ch73-60h1
